Organism: Schizosaccharomyces pombe
Source: PomBase single-locus phenotype annotations

Genes whose perturbation gives this phenotype (8):
- rev3 (DNA polymerase zeta catalytic subunit Rev3): rev3delta (deletion, reporter gene assay) PMID:20453833
- mms2 (ubiquitin-conjugating enzyme Mms2): mms2delta (deletion, reporter gene assay) PMID:20453833
- rev1 (deoxycytidyl transferase Rev1): rev1delta (deletion, reporter gene assay) PMID:20453833
- pol4 (DNA polymerase X family): pol4delta (deletion, reporter gene assay) PMID:20453833
- ubc13 (ubiquitin-conjugating enzyme Ubc13): ubc13delta (deletion, reporter gene assay) PMID:20453833
- kpa1 (DinB-like DNA repair polymerase kappa): kpa1delta (deletion, reporter gene assay) PMID:20453833
- rad8 (ATP-dependent chromatin remodeller/ubiquitin-protein ligase E3 Rad8): rad8delta (deletion, reporter gene assay) PMID:20453833
- eso1 (mitotic cohesin N-acetyltransferase/DNA polymerase eta Eso1 fusion protein): eso1delta (deletion, reporter gene assay) PMID:20453833

Phenotype: decreased error-prone translesion synthesis of pyrimidine-pyrimidone 6-4 photoproducts
A cell phenotype observed in the vegetative growth phase of the life cycle in which the repair of pyrimidine-pyrimidone 6-4 photoproducts by error-prone translesion synthesis occurs to a lower extent than normal.
Identifier: FYPO:0005331
Synonyms: decreased error-prone translesion synthesis across TT-(6-4); decreased error-prone translesion synthesis of pyrimidine-pyrimidone 6-4 photoproducts during vegetative growth
Parent terms: is a abnormal error-prone translesion synthesis
